Organism: Mus musculus
Source: DIANA-TarBase v9

Targets supported by HITS-CLIP (254):
Myadm, Herc4, Sec14l1, Pdpk1, Ppp2r5d, Baz2a, Zbtb20, Hycc2, Tex2, 2900026A02Rik, Zbtb7b, Atad2b, Raly, Yap1, Zc3h7b, Sp1, Zhx2, Dhx9, Dhx15, Ccnl2, Riox2, Xiap, Myl1, Copa, Hif1a,
Myo1e, Itga7, Ttn, Stat3, Ralbp1, Ptprk, Msh6, Tmem33, Usp34, Mib1, Gse1, Pdgfrb, Rcan1, Tnpo1, Rreb1, Larp4, Elf1, Dlg5, Dmxl1, Fbln2, Idh1, Slc48a1, Rspry1, Zfp385a, Nab2,
Srrm2, Col5a1, Abhd17b, Dync1h1, Atn1, Gns, Jmjd1c, Ablim1, Dnajb1, Nipbl, Fam171a1, Atxn2l, Rhobtb1, Pank3, Nolc1, Col1a2, Fndc3b, Prrc2b, Dgke, Pura, Eif1ad, Eva1a, Phip, Smarcc1, Kctd9,
Ahnak, Irs2, Pdzrn3, Jam2, Ube3a, Wdfy3, Ccdc141, Dab2ip, Col3a1, Ncoa5, Nsd1, Ankrd11, Zfp871, Ipo9, Marchf6, Wasf2, Kmt5c, Rrbp1, Pex14, Rin2, Igf2r, Cirbp, B3gnt2, Ranbp9, Snx13,
Crebrf, Prrc2a, Arhgap1, Atp2c1, Aars1, Acvr1, Sgpl1, Tjp1, Lrrc41, Arid2, Fubp3, Stt3b, Lasp1, Tnks, Orc3, Ptpn1, Necap1, Nf1, Zfp830, Uxs1, Srsf9, Klf3, Sptbn1, Cap2, Hnrnpul2,
Birc6, Rtf1, Senp7, Rbms1, Wdr81, Psma1, Brinp3, Nrp2, Chd3, Pde4dip, Arhgap10, Ttc17, Iffo2, Top2a, Mapk1, Apc, Lsm14a, Sema3a, Cpsf4, Hoxc8, Eno3, Hdlbp, Tspan17, Akap13, Slc7a6,
Ccnt2, Kdm6b, Smarca4, Slc72a1, Lrch1, Gtpbp2, Mmd, Aebp1, Plk2, Ptpra, Flnc, Tlk2, Arid5b, Mark2, Fhod3, Kmt2d, Plekha5, Myh4, Gtf2a2, Tnrc6b, Prkacb, Ctnnd1, Dicer1, Rbm38, Prdx5,
Znrf2, Dram2, Pik3ip1, Ank3, Bicra, Zfp275, Klf2, Tmem50b, Ggta1, Dido1, Mmp14, Med13, Tor1aip2, Usp14, Bcl7a, Flii, Lrp5, Tbl1xr1, Bace1, Kbtbd2, Mycbp2, Mybph, H13, Tars1, Neb,
Brwd1, Atxn3, Dip2b, Cul3, Tpbg, Bud31, Popdc1, Sh3pxd2a, Dyrk2, Ncoa2, Atp5mj, Ahr, Mtfr1l, Gan, Shisa2, Lrp1, Ube4b, Cenpb, Nufip2, Ryr1, Cald1, Nars1, Yod1, Rsrc2, Jcad,
Gnl1, Tnrc18, Mga, Ep300, Proser1, Itpr3, Ccser2, Wasf1, Col6a1, Tafazzin, Seh1l, Gprc5c, Memo1, Mllt6, Abcf1, Uba3, Mex3c, Thrap3, Pdgfa, Ireb2, Tex261, Col6a3, Abhd12, Ppp3cb, Peg10,
Kpnb1, Snx18, Calm3, Psmd1

microRNA: mmu-miR-711
